Organism: Drosophila melanogaster
Source: Gene Ontology annotations
Aspect: cellular component
Evidence codes: IEA electronic annotation; IPI physical interaction

Genes annotated directly (2):
- Cdk5: part of, IPI with Cdk5alpha PMID:10837225
- Cdk5alpha (Cdk5 activator-like protein): part of, IPI with Cdk5 PMID:10837225; IEA

GO term: protein kinase 5 complex
A protein complex that has protein serine/threonine kinase activity; in mammals composed of catalytic subunit CDK5 and regulatory subunits CDK5R1 or CDK5R2. Contrary to its gene symbol, CDK5 is not cyclin-dependent.
Identifier: GO:0016533
Parent terms: is a serine/threonine protein kinase complex
